Oenococcus oeni: curated Gene Ontology annotations
Source: UniProt-GOA
Evidence codes: EXP inferred from experiment; IDA direct assay

L-malate catabolic process (biological process, GO:0043464)
- mleA (Malolactic enzyme): involved in, IDA PMID:22452826

NAD binding (molecular function, GO:0051287)
- mleA: enables, IDA PMID:22452826; enables, IDA PMID:23196745

carboxy-lyase activity (molecular function, GO:0016831)
- mleA: enables, IDA PMID:22452826

malolactic enzyme activity (molecular function, GO:0043883)
- mleA: enables, EXP PMID:2097345; enables, EXP PMID:23196745; enables, EXP PMID:22452826

manganese ion binding (molecular function, GO:0030145)
- mleA: enables, IDA PMID:22452826; enables, IDA PMID:23196745
